Set: PMC10243915-uxad037 Suppl Supplementary Table S1B-Table s3b.pdf-113-DMPK DMPK
Species: Homo sapiens
Database: Enrichr library Rummagene kinases
Study: PMC10243915
Set type: gene sets mined from supplementary tables of open-access papers
Resource: https://rummagene.com/

Genes (38):
XRCC3 CMSS1 POLDIP2 CLN6 HIPK3 ZHX2 MICAL3 COG2 LRP12 PAPOLG BTBD1 IPMK PRKD2 ANKRD37 MS4A14 ZBTB47 FAH ZMYM6 EXOSC2 ABCD2 MRPS17 KDM2A ADAT2 PITRM1 FOXJ1
ALDH4A1 DACT3 JADE2 PNP FZD1 NFYC SPRN CHKB ZFTRAF1 HCFC2 PNPLA7 PRPF31 CFAP68
